# ZNF713 (zinc finger protein 713)

Organism: Homo sapiens
Source: ChEA3 tissue library, skin
Content: genes co-expressed with the factor in samples of this tissue

Co-expressed genes (300):
CA5A, HAMP, SCIMP, ZNF554, NPFFR1, SAG, C5AR2, ZBTB8B, ZNF556, TMEM266, FRRS1L, MRPS17P1, USHBP1, FCAR, CTD-2521M24.4, SPIB, HCAR1, MORN3, MEFV, RP11-307A17.2, TSLIG3C, PTGES3L, CTC-281F24.3, ZNF383, SLC26A8,
ZNF774, TCF23, CEACAM22P, ZNF382, ATP1A4, TRIM73, MYT1L, NLRP12, ADGRD2, FAM227A, RP11-586D19.1, CFAP74, NCMAP, ABHD1, PDE4C, ACBD7, CTB-134H23.3, IL12RB1, RASGRP3, CYP1A2, PLEKHD1, ZNF793, CLNK, IZUMO2, PSPN,
KCNG4, CATSPERG, TMEM105, WDR31, LRRC74B, KIR3DX1, MOBP, TPTE2P2, RP11-169L17.3, DACT3, KIF6, ZNF674, TMEM213, AP4S1, BCL2L15, SLC13A5, AC016712.1, TERB1, SLC36A2, MYCBPAP, AC110926.4, CTRC, F2RL3, SSTR2, PDZD7,
STMND1, C2orf81, ZNF785, BEND2, AC073065.3, ASB18, NIBAN3, SLC11A1, AC156455.2, CCDC198, PPP5D1P, FFAR4, RP5-1000K24.2, CHRNA7, ZBTB8A, SULT2A1, RPLP0P2, SPIRE2, MPLKIP, PRR19, CRX, AP006285.1, AP006285.2, ZNF665, KLB,
RP11-58E21.1, SMIM31, RP11-286N22.8, RP11-111M22.2, CFAP97D1, NMNAT1, CTCFL, RP11-77H9.1, CFAP92, C2orf92, CABP4, RP11-346I3.2, RHBG, SLC28A2, PTCHD1, IYD, GTF2IRD2, GP2, SVOP, BNIP3P28, CHST6, HMGB1P8, NUGGC, RP11-15G8.1, CMB9-22P13.1,
RP11-229P13.2, ZNF835, SCN3B, PDCD6IPP2, WNT9B, VSIG1, FCRL2, YWHAQP5, PKD1L2, CDC20B, FAM221A, ZNF169, LINC03042, SLC19A3, A1BG, RP11-270M14.1, RPS6P20, TMEM145, ABCC6, ELOCP33, RP11-124D2.7, ZNF891, PRAM1, SLC35E3, OR51E2,
RBM22P2, MTCO1P25, ZNF844, GEMIN6, AGBL4, UPB1, ANKRD62, ST18, LRRC36, ZNF843, NKAP, SLC52A1, ZNF766, CATIP, MSANTD1, SRARP, CCNB3P1, SPACA6, ZNF396, DRAXIN, RP11-44F14.1, FBXL18, CAPS, KCNK3, CHRNB4,
TTC16, LGSN, RP11-809N15.3, TMEM130, OLA1P3, ZIM3, CYP3A43, DIRAS2, LRTOMT, BCL2L14, DAND5, CDH7, POLN, KCTD19, CATSPERB, C5AR1, LRRD1, FFAR2, SLC19A4P, MDS2, PNLIPRP1, SIGLEC10, GRM6, PABIR3, MCF2L2,
ZNF829, RP11-624J6.2, FER1L5, ACSL6, UNC13C, RP11-1016B18.1, RP11-566K19.12, SYT5, LILRB1, RP3-499B10.3, ARL11, HMGB1P39, IZUMO1, GALR1, ZNF154, AC111200.2, PDE6A, C8orf34, DNAJC5B, RP4-701O16.5, SV2C, KCNA7, GFI1B, LY9, WDR97,
CDH17, OLA1P2, EFCAB12, AC009967.3, DHODH, RP11-52B19.10, TMEM191C, HAP1, ZNF620, TLCD3B, MYH7B, TLCD2, RP11-583F2.1, AMD1P4, RP11-153I24.5, LRMDA, RP11-339B9.1, MOGAT3, DGKB, EFCAB11, CCDC30, VENTXP4, GPR82, AC019109.1, RNFT2,
P2RX5-TAX1BP3, MTFMT, FAM153CP, AGXT, AARD, GYG2P1, PRR27, SPMIP5, ONECUT3, LILRA6, CCDC27, KCNE1, CREG2, RP11-347C12.3, ZNF283, LRRC57, RP11-153M7.3, BTNL9, TLR10, TOGARAM2, NWD1, METTL2B, PRND, RP1-217P22.2, EYS,
ADAM29, RPS6KA5, OR7D2, ZNF716, ZNF726, CACNG8, RP11-551L14.4, CIBAR1P2, SEC14L4, MAPT, ZNF506, CCL16, ACTG1P9, TMC2, SLC60A2, ADGRG2, IAPP, ANXA13, SPATA6L, FAM9B, HSD17B13, DFFB, CRYBB2P1, PDE6B, SLC25A16
